Organism: Homo sapiens
Source: Harmonizome dataset Pathway Commons Protein-Protein Interactions
Set type: interacting protein
Association: protein-protein associations from low-throughput or high-throughput protein-protein interaction data
Measurement: association by data aggregation

Genes (148):
- DYNLRB1 (dynein light chain roadblock-type 1)
- MTPAP (mitochondrial poly(A) polymerase)
- SAP130 (Sin3A associated protein 130)
- MASTL (microtubule associated serine/threonine kinase like)
- CHD3 (chromodomain helicase DNA binding protein 3)
- ZMYM4 (zinc finger MYM-type containing 4)
- ZNF687 (zinc finger protein 687)
- GATAD1 (GATA zinc finger domain containing 1)
- DYNC1LI2 (dynein cytoplasmic 1 light intermediate chain 2)
- AMBRA1 (autophagy and beclin 1 regulator 1)
- ZMYM2 (zinc finger MYM-type containing 2)
- MIER2 (MIER family member 2)
- CDK2AP1 (cyclin dependent kinase 2 associated protein 1)
- TBL1XR1 (TBL1X/Y related 1)
- ZBTB2 (zinc finger and BTB domain containing 2)
- KANK2 (KN motif and ankyrin repeat domains 2)
- KPNA3 (karyopherin subunit alpha 3)
- TRPS1 (transcriptional repressor GATA binding 1)
- ZNF516 (zinc finger protein 516)
- ING1 (inhibitor of growth family member 1)
- STK25 (serine/threonine kinase 25)
- CSNK2B (casein kinase 2 beta)
- SINHCAF (SIN3-HDAC complex associated factor)
- ARID4B (AT-rich interaction domain 4B)
- UBC (ubiquitin C)
- ZNF827 (zinc finger protein 827)
- PHF21A (PHD finger protein 21A)
- MPO (myeloperoxidase)
- DYNC2I1 (dynein 2 intermediate chain 1)
- SACK1D (scaffolding CK1 anchoring protein D)
- PWWP2A (PWWP domain containing 2A)
- RCOR1 (REST corepressor 1)
- RREB1 (ras responsive element binding protein 1)
- GATAD2B (GATA zinc finger domain containing 2B)
- TLK2 (tousled like kinase 2)
- IKZF2 (IKAROS family zinc finger 2)
- ARID5B (AT-rich interaction domain 5B)
- ESD (esterase D)
- MOB4 (MOB family member 4, phocein)
- DYNLL1 (dynein light chain LC8-type 1)
- TP53BP1 (tumor protein p53 binding protein 1)
- CDYL (chromodomain Y like)
- SAP30 (Sin3A associated protein 30)
- PIP (prolactin induced protein)
- DYNC1H1 (dynein cytoplasmic 1 heavy chain 1)
- PFDN5 (prefoldin subunit 5)
- MORC3 (MORC family CW-type zinc finger 3)
- IDH2 (isocitrate dehydrogenase (NADP(+)) 2)
- DNTTIP1 (deoxynucleotidyltransferase terminal interacting protein 1)
- MTA3 (metastasis associated 1 family member 3)
- BRMS1L (BRMS1 like transcriptional repressor)
- ADH5 (alcohol dehydrogenase 5 (class III), chi polypeptide)
- HMG20A (high mobility group 20A)
- ZMYM3 (zinc finger MYM-type containing 3)
- KPNA4 (karyopherin subunit alpha 4)
- MTA1 (metastasis associated 1)
- BEND3 (BEN domain containing 3)
- VBP1 (VHL binding protein 1)
- CHD4 (chromodomain helicase DNA binding protein 4)
- DYNC2I2 (dynein 2 intermediate chain 2)
- PDCD10 (programmed cell death 10)
- HMG20B (high mobility group 20B)
- PHF12 (PHD finger protein 12)
- RCOR3 (REST corepressor 3)
- PFDN2 (prefoldin subunit 2)
- GSE1 (Gse1 coiled-coil protein)
- RERE (arginine-glutamic acid dipeptide repeats)
- PFDN6 (prefoldin subunit 6)
- CREB3L2 (cAMP responsive element binding protein 3 like 2)
- BBX (BBX high mobility group box domain containing)
- MIDEAS (mitotic deacetylase associated SANT domain protein)
- DYNC1I2 (dynein cytoplasmic 1 intermediate chain 2)
- STRN (striatin)
- GLCCI1 (glucocorticoid induced 1)
- ATXN1 (ataxin 1)
- CIZ1 (CDKN1A interacting zinc finger protein 1)
- STRIP1 (striatin interacting protein 1)
- ZNF592 (zinc finger protein 592)
- PPP2CA (protein phosphatase 2 catalytic subunit alpha)
- SPAG5 (sperm associated antigen 5)
- PPP2R1A (protein phosphatase 2 scaffold subunit Aalpha)
- TRERF1 (transcriptional regulating factor 1)
- EHMT2 (euchromatic histone lysine methyltransferase 2)
- CTTNBP2NL (CTTNBP2 N-terminal like)
- PIGR (polymeric immunoglobulin receptor)
- SIN3A (SIN3 transcription regulator family member A)
- MIER3 (MIER family member 3)
- CTBP1 (C-terminal binding protein 1)
- SUDS3 (SIN3A corepressor complex component SDS3)
- ADNP (activity dependent neuroprotector homeobox)
- MIER1 (MIER1 transcriptional regulator)
- MBD2 (methyl-CpG binding domain protein 2)
- BCL11B (BCL11 transcription factor B)
- ZMYND8 (zinc finger MYND-type containing 8)
- RBBP7 (RB binding protein 7, chromatin remodeling factor)
- AGGF1 (angiogenic factor with G-patch and FHA domains 1)
- CSNK2A1 (casein kinase 2 alpha 1)
- KNSTRN (kinetochore localized astrin (SPAG5) binding protein)
- HDAC2 (histone deacetylase 2)
- BRMS1 (BRMS1 transcriptional repressor and anoikis regulator)
- SAP30L (SAP30 like)
- GATAD2A (GATA zinc finger domain containing 2A)
- ARB2A (ARB2 cotranscriptional regulator A)
- TLK1 (tousled like kinase 1)
- RB1 (RB transcriptional corepressor 1)
- DYNLL2 (dynein light chain LC8-type 2)
- STRN3 (striatin 3)
- FBXO38 (F-box protein 38)
- ARID4A (AT-rich interaction domain 4A)
- KDM1A (lysine demethylase 1A)
- SKP1 (S-phase kinase associated protein 1)
- EMSY (EMSY transcriptional repressor, BRCA2 interacting)
- BCL11A (BCL11 transcription factor A)
- NEK9 (NIMA related kinase 9)
- KANK1 (KN motif and ankyrin repeat domains 1)
- IFFO2 (intermediate filament family orphan 2)
- STRN4 (striatin 4)
- RCOR2 (REST corepressor 2)
- MTA2 (metastasis associated 1 family member 2)
- IKZF1 (IKAROS family zinc finger 1)
- ZNF521 (zinc finger protein 521)
- ING2 (inhibitor of growth family member 2)
- RBBP4 (RB binding protein 4, chromatin remodeling factor)
- GPHN (gephyrin)
- TNRC18 (trinucleotide repeat containing 18)
- MBD3 (methyl-CpG binding domain protein 3)
- KPNA1 (karyopherin subunit alpha 1)
- DYNC1LI1 (dynein cytoplasmic 1 light intermediate chain 1)
- SIN3B (SIN3 transcription regulator family member B)
- DCAF7 (DDB1 and CUL4 associated factor 7)
- PRKAR2A (protein kinase cAMP-dependent type II regulatory subunit alpha)
- ACADM (acyl-CoA dehydrogenase medium chain)
- HMMR (hyaluronan mediated motility receptor)
- CDK2 (cyclin dependent kinase 2)
- HDIP1 (HDAC and MIER1 interacting protein 1)
- WDR5 (WD repeat domain 5)
- KPNA6 (karyopherin subunit alpha 6)
- HDAC1 (histone deacetylase 1)
- PPP2CB (protein phosphatase 2 catalytic subunit beta)
- LTF (lactotransferrin)
- ZNF217 (zinc finger protein 217)
- TRMT61A (tRNA methyltransferase 61A)
- KDM5A (lysine demethylase 5A)
- ZNF512B (zinc finger protein 512B)
- DEFA1 (defensin alpha 1)
- FBXO30 (F-box protein 30)
- SOX2 (SRY-box transcription factor 2)
- EML3 (EMAP like 3)

Gene list: ZNF609
zinc finger protein 609.  (NCBI Entrez Gene Database, 23060)
Link: http://www.ncbi.nlm.nih.gov/gene/23060
